microRNA set: EMSY
Species: Homo sapiens
Database: miEAA, miRTarBase mature

microRNAs (22):
hsa-miR-106a-5p, hsa-miR-106b-5p, hsa-miR-17-5p, hsa-miR-181a-5p, hsa-miR-181b-5p, hsa-miR-181c-5p, hsa-miR-181d-5p, hsa-miR-20a-5p, hsa-miR-20b-5p, hsa-miR-26b-5p, hsa-miR-31-5p, hsa-miR-329-5p, hsa-miR-3609, hsa-miR-4796-3p, hsa-miR-519a-3p, hsa-miR-519b-3p, hsa-miR-519c-3p, hsa-miR-519d-3p, hsa-miR-526b-3p, hsa-miR-548ah-5p, hsa-miR-657, hsa-miR-93-5p
